Compound: PD233036
Species: Homo sapiens
Database: Probes & Drugs

Targets (8):
- ALDH1A1 (aldehyde dehydrogenase 1 family member A1): biochemical pActivity 4.6
- CYP1A2 (cytochrome P450 family 1 subfamily A member 2): biochemical pActivity 5.5
- CYP2C19 (cytochrome P450 family 2 subfamily C member 19): biochemical pActivity 4.85
- CYP2C9 (cytochrome P450 family 2 subfamily C member 9): biochemical pActivity 4.75
- GAA (alpha glucosidase): biochemical pActivity 4.25
- HSD17B10 (hydroxysteroid 17-beta dehydrogenase 10): biochemical pActivity 4.5
- RORC (RAR related orphan receptor C): biochemical pActivity 5.42
- TGR: biochemical pActivity 4.5
